Organism: Bos taurus
Source: Gene Ontology annotations
Aspect: biological process
Evidence codes: IBA biological aspect of ancestor; IEA electronic annotation

Genes annotated directly (2):
- CHST8 (carbohydrate sulfotransferase 8): involved in, IBA; IEA
- CHST9 (carbohydrate sulfotransferase 9): involved in, IBA

Genes annotated directly: involved in, IEA (4):
- B3GALT6 (beta-1,3-galactosyltransferase 6)
- IGF1 (insulin like growth factor 1)
- XYLT1 (xylosyltransferase 1)
- XYLT2 (xylosyltransferase 2)

Further genes annotated to more specific terms (35):
B3GAT1 B3GAT3 B3GNT7 B4GALT4 CHPF CHPF2 CHST11 CHST12 CHST13 CHST3 CHST7 CHSY1 CHSY3 CSGALNACT1 CSGALNACT2 DSE EXT1 EXT2 EXTL1 EXTL3 GLCE HS2ST1 HS3ST1 HS3ST3A1 HS3ST3B1
HS3ST4 HS6ST3 NDST1 NDST2 NDST3 NDST4 PXYLP1 SLC35D1 UGDH UST

GO term: proteoglycan biosynthetic process
The chemical reactions and pathways resulting in the formation of proteoglycans, any glycoprotein in which the carbohydrate units are glycosaminoglycans.
Identifier: GO:0030166
Synonyms: proteoglycan anabolism; proteoglycan biosynthesis; proteoglycan formation; proteoglycan synthesis
Parent terms: is a proteoglycan metabolic process; is a glycoprotein biosynthetic process
Child terms with annotated genes: heparan sulfate proteoglycan biosynthetic process (21); keratan sulfate proteoglycan biosynthetic process (2); chondroitin sulfate proteoglycan biosynthetic process (18); dermatan sulfate proteoglycan biosynthetic process (3)
